Gene list: SCC15
Species: Homo sapiens
Database: Harmonizome dataset CCLE Cell Line Gene CNV Profiles
Description: Human tongue squamous cell carcinoma cell line. (BRENDA Tissue and Enzyme Source Ontology, BTO_0005102)
Set type: cell line
Association: gene-cell line associations by copy number variation of gene across cell lines
Measurement: copy number variation by microarray

High copy number (672):
ACTA2, FAS, MTCL3, FAS-AS1, MAP3K1, MIR4679-1, IFIT2, IFIT3, MIR4679-2, KIAA0408, CH25H, LIPA, TMEM244, ARHGAP18, RSPO3, RNF146, ECHDC1, C6orf58, PTPRK, COPS2, NDUFAF4P1, SECISBP2L, MIR4716, GALK2, TAAR3P,
TAAR5, RPS12, SLC18B1, SNORA33, SNORD101, SNORD100, LINC01013, TAAR1, TAAR2, STX7, VNN3P, VNN2, TAAR6, TAAR8, VNN1, TAAR9, SMLR1, ARG1, CCN2, AKAP7, CTAGE9, MED23, OR2A4, L3MBTL3, ENPP3,
ENPP1, EPB41L2, TMEM200A, SAMD3, SERINC1, SMPDL3A, FABP7, CLVS2, TRDN, RUBCN, MIR922, ZNF239, CADM2, ZNF630, CADM2-AS2, MIR5688, LAMA2, CELP, EID1, CEP152, SHC4, PDE7B, FXYD4, HNRNPF, CSGALNACT2,
MIR5100, BMS1, ZNF33B, FST, RNASEH2C, KAT5, SNX32, SIPA1, MIR4690, RELA, MIR4489, CFL1, MUS81, PCNX3, BANF1, EIF1AD, CST6, CATSPER1, KCNK7, C11orf68, MAP3K11, DRAP1, EFEMP2, CCDC85B, FIBP,
CTSW, ZNRD2, EHBP1L1, OVOL1, FAM89B, ZNRD2-DT, FOSL1, GAL3ST3, SF3B2, PKIB, ZNF487, FLJ42102, KRTAP5-8, KRTAP5-10, KRTAP5-9, KRTAP5-7, DHCR7, NADSYN1, DDI1, KRTAP5-11, AP5B1, VPS53, SLC38A9, PLPP1, RNF138P1,
MIR5687, CCNO, MIR449C, MIR449B, CDC20B, MCIDAS, MIR449A, MTREX, DHX29, LINC00839, DPF2, TIGD3, SLC25A45, MALAT1, FRMD8, NEAT1, POLA2, LTBP3, SCYL1, MIR612, CDC42EP2, LINC00326, TCF21, LINC01312, TBPL1,
RASGEF1A, EYA4, NDUFS4, RBM4B, SPTBN2, RCE1, TOP6BL, LRFN4, RBM14, CCS, RBM14-RBM4, TSGA10IP, SART1, USP8, MIR4712, HDC, GABPB1-IT1, GABPB1-AS1, SLC27A2, GABPB1, DDX4, ANKRD22, PGM5-AS1, MIR4693, USP50,
SPPL2A, TRPM7, ANKRD55, LOC642366, PGM5, DEFB108B, LOC100129216, FAM86C1P, LOC100133315, MIR3664, PELO, LOC257396, MOCS2, ITGA1, OCLN, ASF1A, MIR548B, MCM9, FAM184A, LOC285762, MAN1A1, ZNF37BP, SSX6P, IGHMBP2, LINC01010,
MIR3662, ALDH8A1, HMGA1P7, SLC2A12, SGK1, WHAMMP1, RBM4, MRGPRD, C11orf86, SYT12, MOXD1, HERC2P9, NKAIN2, ATP8B4, FGF7, FAM227B, DTWD1, PACS1, IL31RA, IL6ST, BRD7P3, FADD, STAMBPL1, NUPR2, CHCHD2,
PHKG1, SUMF2, AHI1, PDGFD, ISL1, ITGA2, FAM86C2P, SHANK2-AS1, THEMIS, MIR378C, RET, LOC100287632, RHOD, MRGPRF, MIR548K, FAM106C, ANO1, SNORA15, CCT6A, NIPSNAP2, PSPH, CEP85L, MRPS17, PLN, MIR4297,
GLRX3, EBF3, CTAGE7P, C10orf143, USP32P1, CHRFAM7A, CDK2AP2, CABP2, PITPNM1, AIP, CCDC144A, LINC02249, TPCN2, BCLAF1, MTFR2, ESM1, MAP7, GZMA, MYB, PC, SHANK2, NUDT8, DOC2GP, NDUFV1, GSTP1,
SEPTIN14, ZNF713, GOLGA8S, FGF4, FGF3, PTPRCAP, GPR152, CORO1B, RPS6KB2, CARNS1, PPP1CA, TBC1D10C, MIR5009, TMEM134, CABP4, TBX10, PPP2R2D, BNIP3, LINC01164, LOC220729, MYEOV, GZMK, MAP3K5, DPYSL4, GPX8,
STK32C, NKX6-2, CTTN, PPFIA1, RHD, CHRNA7, AHI1-DT, TUBGCP2, ZNF511, MIR202, VENTX, UTF1, KNDC1, ADAM8, ADGRA1, CFAP46, CTXN2, SLC12A1, PARP8, DUT, PWWP2B, LINC02870, LRRC27, LOC441666, INPP5A,
RAD9A, CLCF1, SSH3, POLD4, ANKRD13D, GRK2, LOC100130987, NCOA7, ODF4, ACY3, ALDH3B2, LOC100288637, JAKMIP3, FBN1, FKBP9P1, HSF2, FUOM, CALY, PRAP1, FRG2B, LINC01168, SLC24A5, MYEF2, KDM2A, LTO1,
FGF19, HPVC1, LINC01446, EMB, CCND1, HSPB3, VSTM2A-OT1, VSTM2A, ECHS1, MIR3944, PAOX, TCERG1L, CBR3, NME9, PRR23B, PRR23C, FOXL2NB, FOXL2, PRR23A, DBR1, ARMC8, SPRN, CBR3-AS1, PISRT1, BPESC1,
MIR581, ADAT2, DOP1B, MRAS, NHSL1-AS1, LOC100507462, CCDC28A, HEBP2, MIR3145, REPS1, ABRACL, NHSL1, HECA, CITED2, LOC645434, LOC100132735, SNX18, VOPP1, LANCL2, PBOV1, ARFGEF3, FAM171B, LOC153910, HIVEP2, NMNAT3,
RBP2, RBP1, LOC285740, PEX3, TXLNB, FUCA2, SLC25A36, PXYLP1, STX11, USP20, SF3B5, HYMAI, LTV1, PLAGL1, ZC2HC1B, FAIM, CEP70, ESYT3, ECT2L, VTA1, LOC100130849, NMBR, ADGRG6, ST18, SEC61G,
LINC01277, TRIM42, MRPS22, COPB2, RPS6KA2, SPSB4, TSSC2, PHACTR2, PIK3CB, SPACA5B, SPACA5, MIR3668, PERP, LOC100130476, TNFAIP3, XRN1, GSTT4, RNF7, GRK7, ATP1B3, DIPK2A, MIR4465, LOC100133286, RASA2, EGFR-AS1,
TRPC1, LOC100507389, PAQR9, UTRN, FOXD4L3, LOC100289361, U2SURP, CHST2, ZBTB38, SLC9A9-AS1, EGFR, ZNG1E, MIR3147, GUSBP10, ZNF479, GK5, PLS1, SPRNP1, TFDP2, SYCE1, DKFZp434L192, MIR205, MIR205HG, SCART1, CYP2E1,
MTG1, ZNF716, ATR, CLSTN2, PCOLCE2, LOC650226, ZIC4, ZIC1, MIR548AQ, FAM162B, ZUP1, KPNA5, RSPH4A, GOLGA8T, ARL15, PLOD2, PLSCR4, PLSCR2, PLSCR5, SP140L, PLSCR1, P2RY13, RAB1B, KLC2, SEMA6D,
CPA3, CD248, CPB1, AGTR1, RNF217-AS1, VGLL2, RFX6, GPRC6A, SIAH2, GOLGA8EP, HDDC2, TMEM14EP, GPR87, GPR171, P2RY14, YIF1A, CNIH2, TMEM151A, P2RY12, MBNL1-AS1, SLC29A2, BRMS1, RIN1, B3GNT1, WWTR1-AS1,
IGSF10, MIR5186, GYG1, RNF217, AADACL2, MMP13, NUS1, ROS1, ERICH6, ANGPTL5, LINC02877, MIR204, CLRN1, CLRN1-AS1, TPD52L1, LOC646903, PFN2, CFAP95-DT, PTAR1, CFAP95, MAMDC2-AS1, SMC5-DT, AADACP1, RNF13, HLTF,
HLTF-AS1, DYNC2H1, WWTR1, TM4SF4, HEY2, DCBLD1, MAMDC2, MMP12, MMP3, MMP10, WTAPP1, MMP1, HPS3, GOPC, GOLGA6L7, ARHGEF26, LOC643623, P2RY1, DCUN1D5, COMMD2, ANKUB1, NSMCE3, EIF2A, SERP1, TM4SF1,
CEMIP2, MED12L, LOC100289656, MBNL1, MRPL11, NPAS4, PDCD6IPP2, HERC2P7, C9orf57, WHAMMP2, SMC5, CP, KLF9, GDA, AADAC, RAP2B, ARHGEF26-AS1, DHX36, MMP8, CEP126, TM4SF18, GPR149, TSC22D2, ABHD17B, PHOX2A,
INPPL1, FOLR2, SLC35F1, SUCNR1, C9orf85, C9orf152, PALM2AKAP2, ZDHHC24, CCDC87, RAD23B, LILRB3, MME, ZFAND5, MIR570, KLF4, MMP27, CTSF, ACTN3, FOLR3, FOLR1, TRPM3, SELENOT, TJP1, ENTREP2, ZNF510,
OR52N1, BIRC2, GJA1, TXNDC8, SDHAP2, BIRC3, ABITRAM, MIR32, RASEF, CTNNAL1, BBS1, LOC100507537, NUTM2G, PELI3, C9orf153, TMEM123, LAMTOR1, ANAPC15, ALDH1A1, APBA2, PTPN3, RFK, RPSAP9, TMC1, CFAP300,
TUT7, ISCA1, LILRA6, MIR548AU, HABP4, TMEM245, FRRS1L, ACTL7A, ACTL7B, ELP1, TXN, KCNAB1-AS2, DPP3, SLC33A1, MIR3165, LRTOMT, TLE4, LPAR1, SLC46A2, NMRK1, OSTF1, EPB41L4B

Low copy number (434):
ALDH9A1 KIAA0825 EMID1 PPP5C KDM1B CYP1B1-AS1 C11orf24 IQCK EPHA3 ITGA6 DNM1P41 GOLGA6L5P ALDH3B1 MIR4691 NDUFS8 TCIRG1 TMEM117 LRP5 GAL TESMIN PNPT1 KMT5B CHKA HECTD2 CIT
PPP6R3 NELL2 MRPL21 ARID5B H6PD SMA4 GTF2H2B SERF1B SERF1A SMN2 SMN1 DLG2 SLC25A37 MSN SLCO3A1 UNC93B1 HECTD2-AS1 STX8 ARHGAP19-SLIT1 CPT1A IARS1 ZMIZ1 MSI2 GYG2 DNAH7
DDTL FARS2 TPPP GSTT2B PUS7 AKAP6 CEP112 ASAH2 ADAM5 ADAMTS9 ADAM3A LOC340017 DAGLA TMEM216 DDB1 VWCE CYB561A3 TMEM138 TKFC SYT7 MIR4488 LRRC10B CPSF7 DSCAM GRIA2
GLRB MS4A13 MS4A15 MS4A8 MS4A10 PTGDR2 CCDC86 ZP1 FAM149A PRPF19 TMEM132A TMEM109 SLC15A3 ASIC5 GUCY1B1 TDO2 RPLP0P2 SAXO4 PPID ETFDH C4orf46 MIR3688-1 MIR3688-2 PDGFC MS4A5
MS4A7 MS4A6E SLIT1 IL4I1 NUP62 ROBO1 LINC00301 RASGRP3 FNIP2 RXFP1 CD5 TMEM144 GASK1B MS4A12 MS4A14 MIR139 OR5AK2 OR5AK4P CD6 SDHAF2 RAPGEF2 MS4A6A MRPL16 OOSP2 MS4A3
LOC649352 PDE2A STARD10 MIR4692 ARAP1 OR5M1 OR9G4 OR5AR1 OR9G1 OR5AP2 OR9G9 OR8I2 OR8H2 VPS37C OR4C16 CLPB OR5D16 TRIM51 OR10AG1 OR7E5P OR5F1 OR5AS1 LINC00869 MS4A4A OR10V1
MS4A2 CBLIF ABCG2 ATG16L2 OR5D18 OR5L2 OR8H3 OR5J2 OR8J3 OR8K5 HNRNPU NRCAM APLNR LRRC55 OR5M10 OSBP MIR3162 OR5AN1 OR4D9 OR4D11 OR4C15 PGA5 OR5W2 OR5I1 ZBTB18
OR10V2P TCN1 HLA-DRB5 LIPT2 MIR4696 OR5M11 DOCK8 OR5D14 OR5D13 OR5L1 OR5T2 TRIM49 PRG3 PRG2 OR5A2 OR5A1 COX20 P2RX3 CNOT12 SSRP1 ADSS2 FAM111A DTX4 MPEG1 PATL1
OR4D10 LOC613037 GDPD3 MAPK3 SNORD15B KLHL35 RPS3 SNORD15A MIR326 TPBGL LINC01341 RELT P2RY6 STX3 OR5T3 MRPL48 COA4 DNAJB13 UCP3 UCP2 OR2AT4 POLD3 KCNE3 SLCO2B1 OR5M3
OR5M9 OR5M8 OR8U3 OR8U1 OR8J1 MIR4677 MIR3916 AHCTF1 VN1R5 SLC43A3 SLC43A1 TIMM10 DESI2 SPMIP3 GLYATL1 FAM111B FAM168A CORO1A YPEL3 RNF169 GDPD5 MOGAT2 ARRB1 SERPINH1 GUCY1A1
ALDOA TLCD3B FIMP1 TBX6 PPP4C LINC02897 ZNF669 ARHGEF17 P2RY2 OR8K1 OR5T1 OR8K3 OR8H1 PLEKHB1 CHRDL2 P4HA3 PGM2L1 SPCS2 CD19 NFATC2IP SCCPDH MIR4517 RABEP2 SPNS1 LAT
OR2T8 OR2M1P OR2W3 OR2L8 OR2B11 SH2B1 LOC100289092 ATP2A1 OR2M5 OR2AK2 OR2W5 OR2C3 GCSAML-AS1 ZNF496 DRC8 ZNF695 TMX2 SELENOH BTBD18 RTN4RL2 SERPING1 CLP1 MIR130A YPEL4 SMTNL1
UBE2L6 OR4D6 LOC339529 LOC283214 DGAT2 MAP6 MAZ PRRT2 ZG16 KIF22 C16orf54 PAGR1 MVP CDIPT CDIPTOSP SEZ6L2 ASPHD1 TMEM219 KCTD13 ZNF124 ZNF670 OR6F1 OR13G1 SCAPER KCTD14
FCHSD2 PAAF1 THAP12 NEU3 PPME1 OR11L1 OR14A16 ATXN2L MIR4721 TUFM RRN3P2 OR2L2 NLRP3 LOC255654 ZDHHC5 OR2G2 GCSAML OR2G3 MED19 CLNS1A CTNND1 C2CD3 SMG1P5 EXO1 OMP
WNT11 MS4A1 XRRA1 OR2G6 HIRIP3 OR2L5 OR2L1P OR1C1 ZNF670-ZNF695 CAMLG INTS4 AAMDC SEC24A THRSP TFB2M SPN QPRT TRIM58 OR2L3 GDPD4 GLYAT CNST GLYATL2 AQP11 TMX2-CTNND1
MAP1LC3C RSF1 ALG8 NDUFC2 NDUFC2-KCTD14 CATSPERE RAB6A B3GNT6 APOBR CLN3 IL27 NUPR1 SPMIP2 OR2T1 HAPSTR1 DDX46 C16orf82 IL21R-AS1 SAR1B FLJ21408 SLC7A5P1 OR2T12 OR2M3 OR2M4 OR2M2
OR2T33 CEP170 SBK1 ZFP91 ZFP91-CNTF CNTF OR9Q2 OR10W1 OR9I1 OR6Q1 LOC554206 TSKU MYO7A BCAR4 CAPN5 DEXI EMSY SGF29 SULT1A2 ATF7IP2 OR2M7 OR14C36 OR2T6 PDILT GUCY2EP
CRYM ANKS4B ABCA15P MOSMO LYRM1 VWA3A LDAF1 ZP2 LOC283194
